Organism: Homo sapiens
Source: ChEA3 tissue library, pancreas
Content: genes co-expressed with the factor in samples of this tissue

Co-expressed genes (300):
RPP14, ZNF791, SGK3, C2orf92, ZNF557, DNAL1, ZNF383, GFOD2, IDO2, ZNF26, ZNF665, ZNF527, SLC25A16, TIMM23B, ZBTB8A, FCAR, GTF2IRD2, SPATA6L, ZNF556, MORN3, SEPTIN7P2, ZNF829, RP11-286N22.8, TCF23, IL12RB1,
CYP1A2, ZNF814, TMEM67, TSPAN10, PCDHGA8, ZNF891, NANOG, ZNF44, EFCAB6, ZNF419, ZNF713, C5AR2, CFAP97D1, FAM227A, PDE6A, TMEM266, GPALPP1, ZNF529, ZNF101, SAG, SCAND2P, TRIM73, EFHC1, MYCBPAP, ZNF8,
KIF6, NPHP1, MDM4, CRX, ZNF439, EPC1, PLEKHD1, ZNF875, ZNF765, PCDHGA6, OR7D2, ZBTB43, RP11-111M22.2, LRRC57, MRPS17P1, NPFFR1, IGHVII-30-43, HINFP, N4BP2L2, CCDC30, XPNPEP3, LRRC2, ZBTB8B, SLC52A1, ABHD1,
ADGRD2, KCTD19, DRC3, ZNF7, CFAP74, DMAC2L, ZNF426, ZNF555, RPS6KL1, DNAAF1, ZNF264, CRYBB2P1, PINLYP, CA5A, MLANA, ZNF506, LRIG2, AC156455.2, STRC, CASP16P, CTC-281F24.3, CCL16, ZNF774, PPP5D1P, INPP5B,
CATSPER2, TSLIG3C, AP4S1, GABPB2, ARSG, ASPA, TMEM192, LRRD1, USP8, KCNG4, GTF2IRD2B, AMD1P4, YWHAQP5, PCBD2, ZNF793, DAPK2, RPS6KA5, SLC35E3, ZNF432, SFT2D2, MAPKAPK5, HYKK, CTD-2521M24.4, AC073065.3, USHBP1,
FAM221A, GUSBP2, LRP2BP, SLC2A11, YAF2, EP400P1, ASB3, CCDC122, WHAMM, MPV17L, SLC30A4, ODF2L, CATSPERG, HAMP, SPATA17, LINC02210, SPATA21, RILPL1, CYP4F8, ZNF70, AP002962.1, CENPC, NOPCHAP1, SLC26A8, ZNF490,
NUBPL, RP11-229P13.2, STPG1, WDR73, ATP5MGL, HTR3B, RASGEF1B, IZUMO1, ZC3H12D, UGGT2, CEACAM22P, CTB-167G5.6, ADIPOQ, TMEM116, CDC20B, IZUMO2, INSL6, TMEM212, AC110926.4, SPN, WDR93, SLC1A6, ATP1A4, TVP23C, GRM6,
BLOC1S6, ZNF483, COLEC12, RP11-386I23.1, C2orf81, ZNF37BP, LDHAL6CP, C4orf36, RPAP2, LRRC37B, MYLK3, PER2, GOLGA2P5, NRDE2, AGO3, TIGD1, PAAF1, ZNF233, NIBAN3, RP11-644F5.10, PRSS27, HERC2P8, YIPF4, PDE4C, PSPN,
FLJ42102, C1orf167, PCDHA9, OPHN1, ZNF835, SLC36A2, PRSS40A, GPR82, ZNF280D, BAZ2B, HERC2P9, NEK5, ZNF716, FBXW12, CHST12, DFFB, SLC51A, MRNIP, POU5F2, MSANTD1, CTD-2554C21.2, TSEN2, PDZD7, GK5, RNF115,
AL365202.1, DNAH7, ZNF440, TYW5, RP11-307A17.2, KPNA5, DRAXIN, AL353898.1, PIGL, ZNF611, FRK, ZNF37A, AF111168.1, ZNF766, RP11-44D5.1, XKR9, ZNF347, C3orf62, DRC5, STKLD1, TNFRSF9, TRMT9B, CERS5, ZNF382, SIAH1,
MAS1, TMEM78, EPB41L4A, SFXN5, CFAP69, AGXT, SLC60A2, NFX1, ZNG1F, ASTN2, KIAA1328, NIM1K, TRPV3, AC010287.1, LHFPL5, TRPM6, CICP27, EFCAB5, EPPIN, GYG2P1, CIART, PRXL2C, HYDIN, CORIN, STOML1,
SLC25A45, ADAM32, PTGIR, MYO15A, MIPOL1, CNKSR3, RPLP0P2, SHPRH, ORC4, CEP89, ENPP6, VWA5B1, ZNF667, NXNL2, HERC2P5, RP11-124L9.1, TMEM45A, AC017081.1, AC017081.3, ZNF773, AC005154.7, TBC1D8B, ZNF273, ZNF283, AC004813.1

Transcription factor: ZNF554 (zinc finger protein 554)
